Signature: CCR7 PATHWAY
Species: Homo sapiens
Database: PTMsigDB
Category: NetPath pathway sites

Proteins with sites that go up (20):
- PRKCQ (protein kinase C theta): S676 up; T538 up
- MAP2K2 (mitogen-activated protein kinase kinase 2): S216 up; S222 up
- MAP2K1 (mitogen-activated protein kinase kinase 1): S218 up; S222 up
- SP1 (Sp1 transcription factor): S59 up
- MAP2K4 (mitogen-activated protein kinase kinase 4): T261 up
- MAPK7 (mitogen-activated protein kinase 7): T219 up; Y221 up
- LCK (LCK proto-oncogene, Src family tyrosine kinase): Y505 up
- ATF2 (activating transcription factor 2): T69 up; T71 up
- ITGB1 (integrin subunit beta 1): S186 up
- MYL2 (myosin light chain 2): S19 up
- FOXO1 (forkhead box O1): S256 up
- PRKCA (protein kinase C alpha): S657 up
- FOXO3 (forkhead box O3): S253 up
- TSC2 (TSC complex subunit 2): T1462 up
- JAK2 (Janus kinase 2): Y1007 up; Y1008 up
- EIF4EBP1 (eukaryotic translation initiation factor 4E binding protein 1): T37 up; T46 up
- RPS6 (ribosomal protein S6): S235 up; S236 up; S240 up; S244 up
- JAK1 (Janus kinase 1): Y1034 up; Y1035 up
- PIK3R1 (phosphoinositide-3-kinase regulatory subunit 1): Y467 up
- MTOR (mechanistic target of rapamycin kinase): S2448 up
